positive regulation of epithelial to mesenchymal transition
Bos taurus, Gene Ontology annotations

Any process that increases the rate, frequency, or extent of epithelial to mesenchymal transition. Epithelial to mesenchymal transition is where an epithelial cell loses apical/basolateral polarity, severs intercellular adhesive junctions, degrades basement membrane components and becomes a migratory mesenchymal cell.

Identifier: GO:0010718
Parent terms: is a regulation of epithelial to mesenchymal transition; is a positive regulation of cell differentiation; is a positive regulation of multicellular organismal process
Regulates: positively regulates epithelial to mesenchymal transition
Child terms with annotated genes: positive regulation of cardiac epithelial to mesenchymal transition (3)
Aspect: biological process
Evidence codes: IDA direct assay; IEA electronic annotation; ISS sequence or structural similarity

Genes annotated directly (5):
- TGFB2 (transforming growth factor beta 2): involved in, ISS
- CRB2 (crumbs cell polarity complex component 2): involved in, ISS (occurs in primitive streak); IEA
- TGFB1 (transforming growth factor beta 1): involved in, IEA; ISS
- AGT (angiotensinogen): involved in, ISS
- LOXL2 (lysyl oxidase like 2): involved in, IEA; ISS

Genes annotated directly: involved in, IEA (21):
ALX1, AXIN2, BMP4, BMP7, COL1A1, FOXC1, GCNT2, GLIPR2, IL1B, IL6, KDM1A, LEF1, MTOR, NOTCH1, SDCBP, SMAD2, SMAD3, SNAI1, TBX20, TGFB1I1, TWIST1

Complexes and other annotated entities (1):
- Tenascin-X complex: involved in, IDA PMID:24821840

Further genes annotated to more specific terms (2):
- ENG (endoglin)
- EMP2 (epithelial membrane protein 2)
